Organism: Homo sapiens
Source: MSigDB 2026.2.Hs, GO molecular function

Members (18):
CBR3, CBR4, CRYZ, CYBB, DECR1, DHFR, DHFRP1, DUOX1, DUS2, GRHPR, HMGCR, KCNAB1, KDSR, LBR, MTRR, NDOR1, QDPR, SRD5A1

Set: GOMF_NADPH_BINDING
NADPH binding
Exact source: GO:0070402
